Organism: Danio rerio
Source: Alliance of Genome Resources disease annotations
Evidence codes: IEA electronic annotation

Associated genes (5):
- myh7 (myosin heavy chain 7): implicated via orthology, IEA based on MYH7 (Hsa)
- myh7l (myosin heavy chain 7-like): implicated via orthology, IEA based on MYH7 (Hsa)
- smyhc1 (slow myosin heavy chain 1): implicated via orthology, IEA based on MYH7 (Hsa)
- smyhc2 (slow myosin heavy chain 2): implicated via orthology, IEA based on MYH7 (Hsa)
- smyhc3 (slow myosin heavy chain 3): implicated via orthology, IEA based on MYH7 (Hsa)

Disease: distal myopathy 1
A distal myopathy that is characterized by autosomal dominant inheritance that has material basis in mutation in the MYH7 gene on chromosome 14q11.2.
Identifier: DOID:0070197
Synonyms: distal 1 myopathies; distal myopathy type 1; Gowers disease; Laing distal myopathy; Laing early-onset distal myopathy; MPD1
Parent terms: is a autosomal dominant disease; is a distal myopathy
